Compound: 2-METHOXY-1,4-NAPHTHOQUINONE
Species: Homo sapiens
Database: DGIdb

Targets (8):
- ATAD5 (ATPase family AAA domain containing 5): DTC
- FEN1 (flap structure-specific endonuclease 1): DTC
- GMNN (geminin DNA replication inhibitor): DTC
- IDH1 (isocitrate dehydrogenase (NADP(+)) 1): DTC
- NFE2L2 (NFE2 like bZIP transcription factor 2): DTC
- POLI (DNA polymerase iota): DTC
- SMAD3 (SMAD family member 3): DTC
- USP1 (ubiquitin specific peptidase 1): DTC
